Organism: Homo sapiens
Source: MSigDB 2026.2.Hs, Reactome pathways

Members (369):
AARS1, AARS2, ABCE1, ADRM1, AIMP1, AIMP2, ANKZF1, APEH, ASCC2, ASCC3, AURKAIP1, CARS1, CARS2, CHCHD1, CUL2, DAP3, DARS1, DARS2, EARS2, EEF1A1, EEF1A2, EEF1B2, EEF1D, EEF1E1, EEF1G,
EEF2, EIF1AX, EIF2B1, EIF2B2, EIF2B3, EIF2B4, EIF2B5, EIF2S1, EIF2S2, EIF2S3, EIF3A, EIF3B, EIF3C, EIF3D, EIF3E, EIF3F, EIF3G, EIF3H, EIF3I, EIF3J, EIF3K, EIF3L, EIF3M, EIF4A1, EIF4A2,
EIF4B, EIF4E, EIF4EBP1, EIF4G1, EIF4H, EIF5, EIF5B, ELOB, ELOC, EPRS1, ERAL1, ETF1, FARS2, FARSA, FARSB, FAU, GADD45GIP1, GARS1, GFM1, GFM2, GSPT1, GSPT2, HARS1, HARS2, HBS1L,
HEMK2, IARS1, IARS2, KARS1, KGD4, KLHDC10, LARS1, LARS2, LTN1, MALSU1, MARS1, MARS2, MIEF1, MRPL1, MRPL10, MRPL11, MRPL12, MRPL13, MRPL14, MRPL15, MRPL16, MRPL17, MRPL18, MRPL19, MRPL2,
MRPL20, MRPL21, MRPL22, MRPL23, MRPL24, MRPL27, MRPL28, MRPL3, MRPL30, MRPL32, MRPL33, MRPL34, MRPL35, MRPL36, MRPL37, MRPL38, MRPL39, MRPL4, MRPL40, MRPL41, MRPL42, MRPL43, MRPL44, MRPL45, MRPL46,
MRPL47, MRPL48, MRPL49, MRPL50, MRPL51, MRPL52, MRPL53, MRPL54, MRPL55, MRPL57, MRPL58, MRPL9, MRPS10, MRPS11, MRPS12, MRPS14, MRPS15, MRPS16, MRPS17, MRPS18A, MRPS18B, MRPS18C, MRPS2, MRPS21, MRPS22,
MRPS23, MRPS24, MRPS25, MRPS26, MRPS27, MRPS28, MRPS30, MRPS31, MRPS33, MRPS34, MRPS35, MRPS5, MRPS6, MRPS7, MRPS9, MRRF, MT-ATP6, MT-ATP8, MT-CO1, MT-CO2, MT-CO3, MT-CYB, MT-ND1, MT-ND2, MT-ND3,
MT-ND4, MT-ND4L, MT-ND5, MT-ND6, MT-RNR1, MT-RNR2, MTFMT, MTIF2, MTIF3, MTRES1, MTRF1, MTRF1L, MTRFR, NARS1, NARS2, NDUFAB1, NEMF, NPLOC4, OXA1L, PABPC1, PARS2, PELO, PPA1, PPA2, PSMA1,
PSMA2, PSMA3, PSMA4, PSMA5, PSMA6, PSMA7, PSMB1, PSMB2, PSMB3, PSMB4, PSMB5, PSMB6, PSMB7, PSMC1, PSMC2, PSMC3, PSMC4, PSMC5, PSMC6, PSMD1, PSMD11, PSMD12, PSMD13, PSMD14, PSMD2,
PSMD3, PSMD6, PSMD7, PSMD8, PTCD3, QARS1, RARS1, RARS2, RBX1, RCHY1, RPL10, RPL10A, RPL10L, RPL11, RPL12, RPL13, RPL13A, RPL14, RPL15, RPL17, RPL18, RPL18A, RPL19, RPL21, RPL22,
RPL22L1, RPL23, RPL23A, RPL24, RPL26, RPL26L1, RPL27, RPL27A, RPL28, RPL29, RPL3, RPL30, RPL31, RPL32, RPL34, RPL35, RPL35A, RPL36, RPL36A, RPL36AL, RPL37, RPL37A, RPL38, RPL39, RPL39L,
RPL3L, RPL4, RPL41, RPL5, RPL6, RPL7, RPL7A, RPL8, RPL9, RPLP0, RPLP1, RPLP2, RPS10, RPS11, RPS12, RPS13, RPS14, RPS15, RPS15A, RPS16, RPS17, RPS18, RPS19, RPS2, RPS20,
RPS21, RPS23, RPS24, RPS25, RPS26, RPS27, RPS27A, RPS27L, RPS28, RPS29, RPS3, RPS3A, RPS4X, RPS4Y1, RPS4Y2, RPS5, RPS6, RPS7, RPS8, RPS9, RPSA, SARS1, SARS2, SEC11A, SEC11C,
SEC61A1, SEC61A2, SEC61B, SEC61G, SEM1, SERP1, SPCS1, SPCS2, SPCS3, SRP14, SRP19, SRP54, SRP68, SRP72, SRP9, SRPRA, SRPRB, SSR1, SSR2, SSR3, SSR4, TARS1, TARS2, TCF25, TRAM1,
TRIP4, TRMT112, TSFM, TUFM, UBA52, UBB, UBC, UBE2D1, UBE2D2, UBE2D3, UFD1, VARS1, VARS2, VCP, WARS1, WARS2, YARS1, YARS2, ZNF598

Gene set: REACTOME_TRANSLATION
Translation
Exact source: R-HSA-72766
